MSpapppap
Caenorhabditis elegans, WormBase anatomy annotations

Embryonic cell of pedigree MSpapppap.

Identifier: WBbt:0005986
Parent terms: is a body wall muscle cell from MS lineage; is a embryonic cell; is a VMR

Genes expressed here (3):
- egl-18 (Putative transcription factor egl-18): WBPaper00004833
- elt-6 (Transcription factor elt-6): WBPaper00004833
- hlh-1 (Myoblast determination protein 1 homolog): WBPaper00001358
